small ribosomal subunit rRNA binding
Xenopus tropicalis, Gene Ontology annotations

Binding to small ribosomal subunit RNA (SSU rRNA), a constituent of the small ribosomal subunit. In S. cerevisiae, this is the 18S rRNA.

Identifier: GO:0070181
Synonyms: 18S rRNA binding; SSU rRNA binding
Parent terms: is a rRNA binding
Aspect: molecular function
Evidence codes: IBA biological aspect of ancestor

Genes annotated directly: enables, IBA (4):
mrps6, mrps18a, mrps18c, utp23
